# negative regulation of mesenchymal cell apoptotic process

Organism: Macaca mulatta
Source: Gene Ontology annotations
Aspect: biological process
Evidence codes: IEA electronic annotation

Any process that stops, prevents or reduces the frequency, rate or extent of mesenchymal cell apoptotic process.

Genes annotated directly (1):
- POU3F4 (POU class 3 homeobox 4): involved in, IEA

Identifier: GO:2001054
Parent terms: is a negative regulation of apoptotic process; is a regulation of mesenchymal cell apoptotic process
Regulates: negatively regulates mesenchymal cell apoptotic process
